# phosphatidylinositol 5-phosphate metabolic process

Organism: Sus scrofa
Source: Gene Ontology annotations
Aspect: biological process
Evidence codes: IEA electronic annotation

The chemical reactions and pathways involving phosphatidylinositol 5-phosphate.

Genes annotated directly (1):
- MTMR3 (myotubularin related protein 3): involved in, IEA

Identifier: GO:1904562
Synonyms: phosphatidylinositol 5-phosphate metabolism
Parent terms: is a glycerophospholipid metabolic process
